glucosidase activity (GO:0015926)
Saccharomyces cerevisiae, YeastEnrichr library GO Molecular Function 2018

Set type: genes annotated to a Gene Ontology molecular function

Genes (14):
CWH41, DSE2, EGH1, EXG1, EXG2, HPF1, KRE6, MRX18, SCW10, SCW4, SGA1, SKN1, SPR1, SUN4
